Relations of Homo sapiens WNT16 in curated interaction databases, through Pathway Commons

WNT16 interacts with ARSA (BioGRID) [PMID 33961781]; BCL6 (IntAct/BioGRID) [PMID 16147992]; C1orf54 (BioGRID) [PMID 33961781]; CA6 (BioGRID) [PMID 33961781]; CANX (IntAct/BioGRID) [PMID 28514442]; CELA3A (BioGRID) [PMID 33961781]; CST11 (BioGRID) [PMID 33961781]; CST9L (BioGRID) [PMID 33961781]; DCAF4 (BioGRID) [PMID 30945288]; EPHA7 (BioGRID) [PMID 33961781]; GALNS (IntAct/BioGRID) [PMID 28514442]; LDLRAD1 (BioGRID) [PMID 33961781]; LYZL1 (BioGRID) [PMID 33961781]; N4BP2L2 (IntAct/BioGRID) [PMID 28514442]; NR2F2 (IntAct/BioGRID) [PMID 28514442, 33961781]; OIT3 (BioGRID) [PMID 33961781]; PCBP3 (IntAct/BioGRID) [PMID 28514442, 33961781]; PDGFRA (BioGRID) [PMID 33961781]; PTCH1 (BioGRID) [PMID 33961781]; SH2D3C (IntAct/BioGRID) [PMID 31980649]; SLURP1 (BioGRID) [PMID 33961781]; TOR3A (IntAct/BioGRID) [PMID 28514442, 33961781]; TUBB3 (IntAct/BioGRID) [PMID 28514442]; WLS (IntAct/BioGRID) [PMID 28514442]; WNT10A (BioGRID) [PMID 33961781].
WNT16 interacts with WNT11 (IntAct/BioGRID) [PMID 28514442, 33961781]; WNT3A (BioGRID) [PMID 33961781]; WNT5A (IntAct/BioGRID) [PMID 28514442, 33961781]; WNT7A (BioGRID) [PMID 33961781].